Organism: Drosophila melanogaster
Source: Alliance of Genome Resources disease annotations
Evidence codes: IEA electronic annotation

Associated genes (1):
- RyR (Ryanodine receptor): implicated via orthology, IEA based on RYR3 (Hsa)

Disease: congenital myopathy 20
A congenital myopathy that has material basis in homozygous or compound heterozygous mutation in the RYR3 gene on chromosome 15q13 and that shows wide phenotypic variability. Some patients present in early childhood with proximal muscle weakness affecting the lower and upper limbs resulting in difficulties running and climbing, whereas others present soon after birth with congenital limb or distal contractures.
Identifier: DOID:0081352
Synonyms: CMYO20; CMYP20
Parent terms: is a autosomal recessive disease; is a congenital myopathy
